Organism: Candidozyma auris
Source: Gene Ontology annotations
Aspect: molecular function
Evidence codes: IEA electronic annotation

Genes annotated directly (1):
- B9J08_003385: enables, IEA

GO term: ATPase inhibitor activity
Binds to and stops, prevents or reduces an ATP hydrolysis activity.
Identifier: GO:0042030
Synonyms: adenosinetriphosphatase inhibitor
Parent terms: is a molecular function inhibitor activity
